Organism: Homo sapiens
Source: GTRD 20.06 (part 1 of 5)
Method: at least one ChIP-seq meta-cluster of the factor in the promoter, -1000 to +100 bp from the transcription start site

Bound genes (12737):
DANCR, INTS2, RTEL1, KIF17, KRABD4, PGRMC2, THUMPD2, GID8, WDR17, EXOSC6, AC010997.3, DYRK4, JMJD8, ARHGAP24, PKN1, SIK2, RETREG3, ENSG00000255966, KCNIP3, RAB34, MRPL58, GAS2, RANBP2, RIPOR1, ENSG00000272677,
ZNF664, BRIP1, AAMDC, AFDN, MAEA, ADO, STON1, TCF12, RNF138, UBL4A, SLC25A38, ZNF586, ID2, LIX1L, CPLANE1, GRIPAP1, GATB, PSMG3-AS1, VPS13D, NTAQ1, ANKRD31, TYW2, ENDOD1, ALG6, TMEM255A,
ENSG00000267506, CENPF, AP2M1, NCOR2, DARS1-AS1, ZNF649-AS1, COPS6, ZBTB44-DT, AP2A1, EXOSC1, CEACAM7, VXN, NBPF11, YEATS2, RGMA, BLMH, B3GALT5-AS1, AL359710.1, SLC30A1, SIKE1, ATE1, DECR1, ENSG00000270562, PBRM1, ZNF737,
GOLGA5, DNAJB12, CITED2, SNAPIN, HPF1, STK4-DT, RNF169, MTHFR, DNAJA3, ESAM-AS1, NAE1, MED24, POMGNT1, CCDC59, POMGNT2, ENSG00000213297, WDR43, YBX1, MAPK8IP3, TRIM61, KLHL27, ENSG00000252211, OSTC, PLCB2, HIF3A,
CKS1B, TEX30, UAP1, TMEM62, KCTD5, PSKH1, CDC42EP5, ENSG00000268643, SLC25A40, ENSG00000239445, MRPL45, PLCH1, AL445248.1, SANBR, RAB9A, ACTN4, JPH1, GPBP1, ANO10, FAM111A-DT, RPS6KA5, CDR2, ARHGEF7-AS2, TRIAP1, PRKACA,
GMPPB, RIDA, SHLD2, MYO1C, GNAS-AS1, DRG1, JMJD7-PLA2G4B, ZNF2, ZNF594, GEMIN7, DDX11, AL138966.2, LZTR1, TMEM164, ESCO1, MAPK1, ZNF730, EEF1AKMT3, PRPF31, KIAA0586, STRIP2, LINC01750, FOXB1, SDHAF3, H1-4,
ENSG00000237854, NHSL3, ENKUR, AC026620.1, DENND5B, ROMO1, ADCYAP1R1, SLC6A12, CAPN15, RBM25, MSANTD2, ATCAY, IKBIP, FANCA, CCDC138, CDC34, SCUBE1, BOD1, ENSG00000272657, YOD1, SNTB1, MIEF1, PPARA, LINC01143, PMF1-BGLAP,
ZNF205, FRMD8, FGF19, MMP23B, SLC44A1, PAXBP1-AS1, GORAB, SLC25A14, FNIP1, ENSG00000236153, SLC36A4, RNF157, BIRC6, AL731577.2, TMEM116, SEMA6A, PCBD2, CDK5, TRIP6, TRIP10, PLK1, AC010654.1, CHP1, RANBP10, PADI2,
STK3, PRH1, ENSG00000279259, LINC02870, BTK, ELOB, NEMP2-DT, TOMM5, BRCA1, S100A4, POLDIP3, AC007834.1, ANTXR1, MPRIP, CEP250, NOXA1, ZNF396, CCDC71, CD151, PRSS23, TTLL12, AC068025.1, ZFP62, CDC23, AC064836.3,
ENSG00000262583, BTNL12P, SNRNP35, NBPF19, PTMA, ENSG00000247199, TMEM98, ATG12, NHS, MAP3K7, ATP9B, FPGS, TAF1A-AS1, TUBA1C, EARS2, AF111167.1, RAC1, MRPL38, NOB1, AC092468.1, TARS2, GRK3, ZBBX, LOXL4, SLC17A8,
UCK1, TAF3, SPACA6, GCOM1, AC069148.1, SLC25A12, THEMIS2, KCNA3, TRPV4, AGBL5, MDH1B, SEC22C, PLOD1, PJVK, PGAP6, PAQR6, AL365436.2, TRAM2-AS1, RC3H1, NRF1, HOXD1, CPSF4, LACTB2-AS1, IMMP2L, RHBDL3,
ENSG00000235944, KLF6, OAZ1, PKP2, ZDHHC17, REST, CECR3, PLCB3, IRX5, RFNG, CRY1, TSC1, SEPTIN5, NPEPPS, TRPV3, AC068831.6, USP12, ADGRA3, C1orf21-DT, TRAPPC11, SEMA4A, ATP1B2, SHC4, EHD2, DNAJC17,
LINC01864, ATP7A, ENSG00000272888, UBTD1, CGNL1, AC010280.1, WDR59, TIGD4, ZCWPW1, PSMB4, OAZ3, RARRES2, TPM3, LATS1, CCDC146, ATP6V1G2, RAD21L1, HDAC1, BIVM, DDAH1, CYB561D2, ENSG00000280138, NKX3-2, AL121906.1, TPX2,
CEMIP2, RASA1, TMEM167A, MAP3K1, DNAJC19, TATDN3, ATP6V1E2, NECAP2, CNP, DBT, NRSN2-AS1, ETV1, BOLA3-DT, P2RX4, ADCY5, NAB2, SDHAF1, ENSG00000232265, UBR1, MIR4519, TRIM14, DNAJC4, GPR137C, ZNF382, POLG-DT,
SDHAP3, AURKAIP1, RPS25, SEPTIN8, TSPAN11, FBXO42, ZBTB24, PKIB, GRK3-AS1, ENSG00000283189, TAF12, REL-DT, ENSG00000258759, BRSK2, TEN1-CDK3, MAFA, SF3B2, H2AC7, CPAMD8, SLC1A6, CKAP4, PRCC, ASB7, CNTNAP1, PCNX4-DT,
FAM86GP, AL035427.1, COMMD5, HSDL1, HSBP1, INTS5, GLT8D2, GNAI3, ENSG00000164053, ELOVL2-AS1, GMFB, Z93930.2, ITPK1, SCARNA17, AL162311.3, RNFT2, DACT1, ATRNL1, UPF1, NUCLEOLIN, MIR3178, LINC00853, LYRM7, ENSG00000272086, MFGE8,
UPP1, REC8, LRCH4, PTBP3, ZNF426, CD72, PRKCG, AC027682.6, FOXA3, RPP40, NOL4, ZNF521, PEDS1-UBE2V1, PSCA, FAM171B, ZBTB18, USP2, MRTO4, YIF1A, SS18, SORBS3, ISCU, HSF2, FBXO46, NHERF1,
ENSG00000197912, WDR3, CREB3L4, ENSG00000277444, MEST, ATP5MC1, RNF141, GSDMA, LYST, GPR85, ATP5F1D, RNVU1-15, ENSG00000269514, ENSG00000111671, SERTAD3-AS1, ADAMTS9, PSTK, AC011445.2, CD63-AS1, UNC5A, KLF16, USF3, ADIPOR2, SCX, PPM1K-DT,
CETN3, PHC3, CENPQ, FXN, LOXL1-AS1, NANOS1, ZNF213, ITPA, SERPINB6, CHAMP1, ZFAND4, VAT1, PALD1, ENSG00000264772, MAF, ENSG00000272139, ACO1, GTF2IRD1, DCTN5, PANX1, NQO1-DT, ST6GALNAC4, RNASEK, TBL1XR1, UBE2J1,
HLCS, AC103952.1, SPATA2, WDR91, MAPRE1, TIMM23, SPEF1, PDHB, LINC03143, AC091212.1, TMEM101, ENSG00000225510, PDCD2, ZNF485, KIF3A, SLC9D1, ENSG00000267280, GCFC2, MIR7-3, TFRC, CETN2, UBE2V2, TMEM214, GPR158, CTDP1-DT,
DMTF1, AC020922.4, COPA, TMX3, CDHR3, LINC03014, MXI1, CLPTM1, CBX4, ARFRP1, FAM114A1, AC090527.3, MOSPD1, SCARB1, CYB5A, TIGD3, BABAM1, VEZF1, RAP2A, RPS27A, DIABLO, BDNF-AS, ARPC4-TTLL3, RAPGEF3, AP1S2,
LTO1, LOC124903629, CCDC91, DGKA, IL11, OTUB2, ZNF621, GCN1, EXTL3-AS1, PLEKHG5, LOC101929270, TMEM179B, CLSPN, ENSG00000238166, LOC124904048, RPS18, GABARAPL1, TBC1D2, MIS18BP1, BRWD1, TRAF7, ATP6V1G1, MPC2, CCZ1P1, AC020978.4,
VPS33A, NUP107, OSBPL5, RC3H2, RRP1, UQCC5, DYNC2H1, TAF13, ZNF213-AS1, PGM1, RNASET2, ACSL3, FAM185A, RPS6KA2, EXT1, SPATA6, RTKN2, BRD3OS, AC010327.5, EIF2B2, TBC1D19, OTULIN, COQ2, ZMYND19, MIR1250,
ENSG00000273155, ENSG00000227838, CFAP206, TMEM39A, SLC31A1, PPIA, INF2, CALB1, OAF, LOC100507053, IRF7, ENSG00000253582, TSR3, EFCAB6, DRC3, PAK2, MTMR1, CCDC110, HPCAL1, AC137590.2, DHRS12, TOP3B, SUSD6, GNPNAT1, TBC1D20,
UQCRFS1-DT, MXRA7, FST, AC127496.5, RAB8A, HERPUD1, FIS1, SGMS2, CCDC42, BEND6, RGS5, KCP, CIBAR1, ENSG00000242759, NDC1, GAK, ZAR1L, PTMS, ABHD14A-ACY1, SVIP, NBR1, CA13, ANKRD42-DT, CRADD, MTMR10,
ITGA3, ARHGAP23, RPS3, NT5C2, AK2, RACGAP1, HPGD, ENSG00000278966, WDR55, HR, TMEM129, DRAM2, ZFP28, TNPO2, ARHGAP20, KDM4C, SLC4A3, ENSG00000234062, ENSG00000228839, UBQLN1-AS1, L34079.2, PPP2R1A, SMG5, SMYD3, SCN9A,
AIMP2, RNF121, ADAT2, ZNF880, AC073957.1, ENSG00000267905, TBP, RBMS2, KCTD11, SMARCD1, LHFPL2, FKBP4, AC022364.1, FOXN2, ZNF536, FGF17, BET1, ZNF808, TDH, RDH11, NDUFAF7, ITPR2, TMEM147, TIMCC, ZNF684,
TNFRSF1B, KDM2A, ANP32B, GMDS-DT, KCNC4, OSTF1, TRMT11, FAIM, MRPS21, SLC25A23, LOC124904613, MYO9A, POLR2L, FBXL14, ENSG00000188002, ENSG00000255104, TROAP, GDAP1L1, TCEAL3, FXR1, CCM2L, ECD, MYCN, PRKCA, CTNNAL1,
FTSJ3, HCG22, ZNRF3, KRTCAP2, CSPP1, RPGR, SLC29A3, CDK6, ENSG00000269026, ENSG00000269547, CARHSP1, ACBD5, IFT74, ENSG00000063587, EIF3M, ZNF470, AKNA, RGP1, NUDCD1, TMEM258, HNRNPAB, ENSG00000226864, AC116025.2, ZNF391, MIR378D2HG,
TANGO2, DOK6, AC145124.1, IRF1, RPLP2, DEPP1, ERBIN, AC087623.2, AP001363.2, CNOT6, ROCK2, SSR3, SPG11, ENSG00000267191, SMYD4, LRRC1, PSMA1, H2AC21, EPM2A-DT, SLC7A5P1, CACFD1, PDK4, ERO1B, C17orf114, FZD8,
ENSG00000282827, CNPY1, RPS6KA6, ZNF771, EHMT2, JMJD6, MAPK4, ROR2, TRAP1, SPAG16, ZNF641, NDUFAF4, ZNF616, ZNF567, INTS8, NRIP1, DUSP22, LRRC71, PECR, ADAMTS10, ZNF775-AS1, MTSS2, PARK7, LOC107984827, CENPBD1P,
CHMP3, POLQ, PRKCQ, TRIM16, INTS1, CHSY1, EIF1AD, ENSG00000203441, TTYH3, ADGRB1, CCDC39-AS1, ZFP69, HMGB3P28, TRIB1, INO80B-WBP1, MAP1LC3B, FCGRT, VPS37D, RAB5A, SYNE3-AS1, RPS15, TSC22D3, ENSG00000226853, NAA50, FALEC,
LMNB2, ENSG00000268790, MOGS, TM4SF19-AS1, PANK2, CYRIA, SMUG1, HNRNPU, RSPRY1, CDK2AP1, LIMCH1, PSMD7, ZC3H12C, ENSG00000269054, VOPP1, HLTF, WAPL-DT, SMDT1, CLCN6, PPP6R1, TOMM70, H2BC6, UMAD1, MYH7, RBM18,
BAP1, CPT2, PLS3, LOC100130612, ZNF488, CPNE8, GMEB2, LTV1, DNAJC10, RPS7, SLIT1, ENSG00000272869, ACSS3, BAG1, RAB35-AS1, JARID2-AS1, AKT1, FADS3, RAB11B-AS1, ADNP2, NEIL3, RAB23, ENSG00000260714, NUP153, FXR2,
MXD4, RBM14, ZFP41, SGTB, LAMTOR5-AS1, PPP1R8, EFCAB12, PEF1, NUDC, RPS28, USP35, ACTL6A, TCTN1, METTL25, RTN4IP1, INTS6L, LINC01128, PPP2R2B, RUNDC3A, RFX2, YTHDC2, SLC30A4, SDHAP2, RPL14, TRMT44,
LINC03011, AKTIP, TXLNA, DGKZ, GOLGB1, ASAP2, PHF1, MSL3, AKAP17A, RAB40B, TNPO1, IMPA1, TCEAL8, ZNF71, EFCAB13, DPP10-AS1, ZNF622, INPP4B, HIRIP3, LINC03100, ZNF436-AS1, PCNT, NRP2, PIBF1, SURF2,
MTCH2, VIPAS39, PPAT, ENSG00000263082, BNC2, ZSCAN26, GDAP2, MAP4K3, AK6, LTBP3, PHF12, CUL4B, UBAC2, ZNF136, ENSG00000245694, AL161729.1, ENPP4, RFK, RUNDC1, AC015871.4, PIK3C2B, PRDM8, INSIG2, AC010980.1, EXD1,
ILK, XYLB, NELL2, CHTF8, NSDHL, ATG16L1, AC134349.1, ACTR1B, SRGAP1, KANK2, ERFE, RMRP, PGPEP1, AC003101.2, AC020558.1, ENSG00000228265, ADGRA1, MYCBP, NFE2L3, UTP20, LOC124903031, HMMR, PPP1R26, DDX39A, ENSG00000174403,
ADGRB2, SOX11, ACP2, DAXX, UBE2E3, TRAF5, INKA2-AS1, OTUD3, IKZF2, AC005332.4, MAP3K10, AMN1-AS1, PDZD4, GRSF1, PRPF6, LINC01703, ENSG00000255921, ENSG00000238279, CDC37, PAXBP1, USP25, POLN, PRSS12, VPS13C, PLAGL1,
BAG4, MCFD2, IFT57, COL8A1, MAGI2, GRID2, SNAPC4, SP4, ENSG00000236200, SLC25A6, ENSG00000271099, STEAP2-AS1, NDUFA5, ZNF22-AS1, LINC02722, WFDC2, KLC1, CREB1, ENSG00000280186, AP3B2, NECAP1, AHR, SNORD12C, LOC107985020, HINT2,
G6PD, EIF2B3, ARHGEF2, SS18L2, ENSG00000269961, NPC1, CUL1, AP000769.2, ENSG00000282988, CFAP74, KAT14, POLE, CCDC107, TRAF2, TRIM45, TRAPPC1, COQ6, FAU, ENSG00000261313, CDK11B, TPRG1L, LINC01159, LARGE1-AS1, SNTG1, KIF13B,
ZNF287, FAM78B, SNHG32, UGDH, BAG5, KLHDC4, KMT2B, ALCAM, RNVU1-2A, KCNQ4, NOL3, WDR89, UTP25, JSRP1, APLP2, SNORA78, KRI1, DLL3, TIRAP, CRISPLD2, CEP170, AC023790.2, PDE1B, SIVA1, FAM66B,
PSMG3, SPANXB1, ABITRAM, HM13-IT1, LINC01305, SEMA6C, CCT5, RAD1, TMEM43, CCDC14, LINC02572, CAMK1D, RABGAP1, TRHDE, TENT5C, ENSG00000225975, TMEM132C, TBC1D23, EP400P1, ITGB1BP1, ENSG00000233806, TTF1, NDUFA10, MTF2, MRPL37,
AL645608.7, CHMP1B, PIP4K2A, SREK1, SRSF6, COMTD1, ENSG00000182621, CKB, SFXN5, MAML2, BCDIN3D-AS1, ENSG00000258674, ETFB, BACE1, NIFK-AS1, ZNF284, BBOF1, LINC02981, FOXP2, FAM149A, MATCAP2, ETHE1, TARDBP, PLEKHM1, GLIS3,
ADAM17, CMTM3, COMMD2, APC2, DEGS1, SRFBP1, THOC3, RAB15, LIN7A, AC104985.1, MAP4, ENSG00000254481, MERTK, SNX33, LITAF, ACTR1A, AP000892.1, ZNF14, IRAK2, CHMP7, TMPPE, ENSG00000239985, PLXNA3, KIRREL2, PRANCR,
HNRNPA0, CINP, ORAI1, KDM4D, SPPL2A, SLC25A22, FSTL3, ZXDC, ENSG00000268173, LY75, ZNF486, AARS2, ANKEF1, MISFA, CD59, CDH15, AL354892.1, RARS1, PAQR9, SPMIP8, R3HDM2, FLCN, AP5B1, CD2BP2, ATXN2L,
MBD5, USP34-DT, GKAP1, RNF216, ARF4, RAVER1, ATP6V1F, UBA6, LMF2, PICK1, COTL1, TSPAN2, TYRO3, HLA-DMA, B9D2, C11orf91, USP7, PCNX3, TUBG1, MKLN1-AS, RND2, AC118553.1, MICAL1, PIGL, ENSG00000263307,
IGLV1-51, CSNK1G1, PAICS, ZBTB7A, GINS1, EMC4, HBP1, EMX1, NAAA, PGAP4, PIN4, RABEP2, BUD31, CHURC1, TMEM266, SRSF3, DR1, KMT2D, AC010336.3, H3-3B, NINJ1, ACVR1, ENSG00000238290, C1orf52, RAD51AP2,
FHOD3, ARB2A, DNAI4, ENSG00000272081, BTG1, SURF1, AC133552.5, SAV1, ENSG00000246877, PTPRZ1, ACVR2B-AS1, MIR6821, ENSG00000260101, MICU1, SMTN, ENSG00000234350, LOC105370103, S100PBP, RBL1, ALYREF, RNF40, AC114271.1, GDPD5, LINC01414, ENSG00000268364,
EEF1D, RPS8, ZC3H4, PINX1, GBA1LP, POGZ, BSG, PRRT1, SLC25A11, DYNC1I2, FLII, TTC19, TCTA, ENTPD8, IFI27L1, CZIB-DT, AC091271.1, ENSG00000272172, NDNF, MRPL4, DNAJC25, IGSF8, RNF19A, MTUS1, ANKS3,
NPW, CACHD1, GPN3, ARAP1, DCTN6, FKBP1B, CCDC32, XPO1, GAREM2, KLHL13, HHIP-AS1, SEPTIN6, ENSG00000258971, AL034548.1, TGFB1, TM9SF2, MTMR8, MIR1538, ADD3, ZNF667, P3H1, LIPE, ENSG00000258311, EIF2AK3, ENSG00000283590,
RN7SL160P, HIF1A, RSL24D1, HOMER2, STK32A, ATXN7L3B, SUPT4H1, SHB, WDR35-DT, HACD1, GPR146, ADARB1, AHDC1, XPC, OBSL1, SEPTIN4, GNL1, QRICH1, AL139246.5, ATG3, GTPBP4, ELMOD1, SNHG33, BTBD7, ABCF2,
THY1, MAP4K4, MAPK9, YIPF6, AL138995.1, MLLT10, VTN, ATOH8, LOC124906712, C2, PGAP1, RPL37A-DT, PIM3, EYA2, DHDDS, NDUFV1, VAMP7, CEP152, POLR3K, TMEM92, ACSL6, GRB2, ENSG00000279572, AL590822.1, CADM1,
TFAM, ZNF850-DT, PBDC1, TM6SF1, ENSG00000231856, IMPDH1, ZNF644, PRIM2, AC008667.4, DOK5, TBC1D16, OXR1, WNT2B, ZNF76, TSPAN10, LYPD5, LINC02774, ENSG00000265818, ENSG00000260565, ENSG00000260608, ENSG00000227398, COMMD3-BMI1, MUTYH, SLC35A2, AL359182.1,
ENO1, DPY30, ENSG00000198948, ACVR1B, GFPT1, ANTKMT, ENSG00000230530, CELF2, RO60, ENSG00000264545, DBF4B, ZNF655, ATP6V1D, ENSG00000245910, CARD8, ENSG00000253535, DNAAF10, PRMT2IP, PSME4, SART1, ADSS1, ENSG00000282278, CTBP2, PACRG, TDRKH,
PKNOX2, ST6GALNAC6, CARM1, GSPT2, ENSG00000266441, UPF3A, IFT38, BCRP8, ENSG00000272663, ENSG00000262481, LINC00467, ZNHIT6, SLC35G2, RGS17, WIPF1, IPO9, ENSG00000237021, USP33, AC100778.3, TTC28-AS1, SLC25A45, AP2S1, POLB, FAM228B, MYH9,
TMEM60, FMC1, MRPS24, RPS15A, ZMYM3, ZNF19, ENSG00000257921, AL645941.1, CWC22, HSPD1, COMMD1, ZNF57, MIR181A2HG, ENSG00000223799, POLR2C, PACS2, TRIQK, ZNF608, SBF2-AS1, THAP10, FOXRED2, ARHGAP17, GNE, PHKG2, AC007405.2,
ZSWIM6, ENSG00000260475, POT1, MRO, ARPC5, GPATCH2L, FOXN3, VRK3, OSGEP, CLPX, SLC2A6, COL9A3, AHSA1, NME1, CREB3, TMEM254, GREB1L-DT, YTHDF3, AGO1, DOCK6, USP14, ABAT, VCL, GBX2, C2CD2,
FBRSL1, AIG1, RPL23AP82, ATP5ME, ATP6V0D1, UBE2Q2, ARHGAP19-SLIT1, ZNF449, ENSG00000276302, VIM, VPS26C, TAX1BP1, UGDH-AS1, MRPL20-AS1, ARFIP2, ZFP36, EEF2, CADPS2, ANKRD40, NUDCD3, VARS1, RUSC1, ATP7B, BTD, TMEM185A,
LRRC3, COPS3, LPGAT1-AS1, DENND5A, ZNF578, ANKRD6, NADK, CIRSR, PSORS1C1, IGF2BP2, OCRL, ROSSALIND, NUDT9, NR1H3, ZBTB33, RAG1, IBA57-DT, MMS22L, ATP13A4, WAPL, KCNQ1-AS1, ZSCAN20, TRAPPC13, HPS6, MDFI,
AC098850.2, SERPINE1, TNPO3, ENSG00000267001, UBQLN2, AL139807.1, HNRNPA2B1, ADCY6, TP53BP1, LRRC45, MXD3, ASF1A, AC012313.9, ADAMTS16, ENSG00000265342, HIRA, LRCH2, TRIM16L, TMEM198, SPTB, SAMD8, NES, TAS1R1, PTPN23, TUBD1,
TXNRD1, COA3, TMEM72-AS1, KAT2A, NAPB, GOLPH3L, GTF2IRD1P1, AL162724.1, ZNF793, ENSG00000272192, CDPF1, PLCB4, NFIC, MOB3C, TMEM107, AC080013.5, NUP85, NOS3, RPL23AP79, ADA2, SYT14, FARSA, PCLAF, TMEM240, AKR1D1,
AFG1L, ZNF134, PARGP1, PCGF3-AS1, SGSH, RPL27A, LYPLAL1-DT, RDH10, PSMD4, LINC02139, TUBB4A, DNASE1, TOP2B, PRCD, SNORD55, GRPEL1, ENSG00000256950, AKAP7, ENSG00000261884, ENSG00000273432, STARD6, PNMT, RAB40C, AL137009.1, ENSG00000261575,
SHC1, WDR81, AC084018.1, TCF4, FHOD1, STRADB, AKAP3, TMEM106B, ENSG00000279901, PEX7, LIG1, AL139288.1, FLYWCH1, EIF1AX, BAALC, LENG8, SNORD15A, MGAT4B, TSHZ2, RNF139-DT, CHAC1, HEBP1, ARCN1, WDR11-DT, HBS1L,
ZMAT3, SLC30A6, SLBP, MRPS2, TCP1, LRRC8B, ZNF362, AC002310.4, E2F2, TNRC6A, ANTXR2, LGALSL, BCOR, CPSF6, CHMP2B, ENSG00000267322, BCAS2, AIRIM, STIP1, ID2-AS1, PRPF39, FAM220A, NLGN3, CFAP57, ZNF784,
UNC50, DELE1, LRATD1, ENC1, SRSF5, ENSG00000274322, SYNGAP1, PLA2G15, SPTBN1, CASKIN2, PRR4, PPP2CA, HYOU1, ENSG00000263627, ZBTB12, SLC8A2, RPUSD4, URGCP, DCDC1, LDB1, SEMA5A, EIPR1, CFAP45, TAF1C, LRRC7,
TTPAL, NFATC4, ROGDI, KCNAB2, CSGALNACT2, ENSG00000270136, PLXDC1, EXOSC8, COPS2, ENSG00000188185, MEF2A, SOX1, GRID2IP, TJAP1, PTPN9, ENSG00000229931, PHF21B, IQCE, CHRNA7, SERTAD2, SF1, REEP3, HIVEP1, TPH2, ZNF74,
ARID4B, AIMP1, EDNRB, JAG1, ASXL1, SAMD5, E4F1, PTRH2, SEPTIN3, SOCS7, CGGBP1, TMEM243, MRPS28, SPATA1, POLR2J, ENSG00000246263, KCNIP2, MIR193A, ENSG00000230201, ERCC6L2-AS1, ABTB1, PRKDC, PALLD, AC011731.1, STAG3L4,
CCDC51, LINC01567, PTCH1, ANKRD24, GNB4, TNFAIP1, RNU6-1276P, TOMM40, MIR4453HG, ARG2, IPO4, TMEM59L, NEU3, USP19, ENSG00000259685, ENSG00000261029, ARHGAP31-AS1, PSMD10, TMEM65, VEGFB, TNS2, HNRNPC, ZFAND2A-DT, USPL1, MATR3,
KCNQ2, APP-DT, KIF1C, PSMC3IP, LAMC1, NAA20, MAEL, CAPZA1, ENSG00000231827, ENSG00000258999, BCAT2, POLE4, CEP57, STX5-DT, GRM3, GATD1, LIAS, MED18, ZYG11A, LTBP4, PHF20, APPBP2, BLVRA, ING4, ATG5,
SMAP1, ST3GAL2, GPRIN1, ENSG00000227036, DYNC1I1, ESRRG, ENSG00000253917, NELFE, NCAPD3, SMYD2, ST8SIA4, DENND4C, XPOT, ITPKA, AGBL4, TUBG2, LYSMD3, SLC4A8, ISCA1, ENSG00000167774, MSX1, POFUT2, CLCN3, HNRNPD, MYEF2,
PKN2, C5orf24, DDRGK1, INPP5J, ENSG00000258790, RNF14, EIF1, MRS2, AC012615.1, PRAF2, LOC112268411, CLDN19, MGME1, VPS26B, LBR, VAMP2, ZNF574, FABP5P3, DNAJB5, GOSR2, RAB39A, LOC124907725, SASS6, SALL4, PTPN12,
ENTPD1-AS1, KHDRBS1, CC2D2B, MESD, CIB1, PCID2, PYCR1, CD248, GSTM3, IGHMBP2, LRRC27, ATP6V1A, ENSG00000259164, RPL5, SLC37A2, PRKD1, SURF6, ITGAE, ARID4A, AARS1, FHIP1A-DT, ROCK1, SNORA7A, ATP6AP1-DT, GATM,
IGFBP4, CHD1, ZMPSTE24, ATAT1, XKR9, VPS25, EXOSC9, COL25A1-DT, CDH11, NDC80, MPND, ELOA, CUEDC1, ELL, RN7SL525P, B4GALT7, PPA2, SPATA41, ZNF438, TSEN54, USP20, LOC107984948, LOC105370921, ADAMTS1, LYRM2,
ENSG00000279584, AP000347.2, ENSG00000281010, LINC00667, SPATA20, CNNM2, CX3CL1, CTF1, GDE1, SYP, BPHL, BTF3L4, FAM227B, BTBD3, ST3GAL5, PPP1R21, MRPL51, AKAP5, ENSG00000249679, RABGAP1L, ENSG00000224988, ENSG00000270607, EZH2, PARD6G, PPEF1,
ENSG00000239911, TRAM2, SMU1, RINT1, BCL9L, DCLK2, CDH24, STN1, HERC3, DNAL4, CEBPZ, LINC01089, TENM4, KCNA6-AS1, SH2D3C, SPINDOC, FOXJ3, TPR, PLK3, ATG13, CDV3, FLJ30679, PIAS3, PIP5K1B, ATG16L2,
ENSG00000275613, ENSG00000274760, SETBP1, ENSG00000279601, ACLY, MLX, DLGAP4, C11orf98, HADHA, ENSG00000226419, IGF1R, MEMO1, PNPLA8, TAF5, ECH1, BANP, ABCA17P, CAPN7, FGFR2, ADRA1B, APBB2, RUBCN, GMEB1, GS1-24F4.2, CXorf58,
AGPAT3, NRL, PHRF1, TAMM41, ENSG00000261147, AL161756.1, TIMM22, CASP9, ENSG00000223725, COX5A, SEC11A, C1orf74, ENSG00000159239, SNX30, STX18-AS1, RBM4B, KCNJ4, ZNF175, HOMEZ, AL449266.1, ENSG00000280893, MIF4GD, PDPR, NEAT1, COX11,
CCDC47, SLC25A19, SPC24, ENSG00000274798, ZCCHC12, NRP1, SEMA4B, PHF19, PABIR1, FOXO4, SYT13, P3H2-AS1, GALNT4, SCARA3, EPM2A, MIR210HG, TTC12-DT, MNMIP1, EIF2B4, EP400, SELENOM, GLTP, MLH1, ENSG00000256969, MEMO1P4,
CDKN2D, MTHFD2, ALKBH3, C19orf53, WDTC1, CEP83, EGLN3, PDRG1, LINC00173, RAD51B, FRG1BP, CPPED1, EML4, MOB3B, FMR1-AS1, DAP, LINC02875, AGK-DT, SDF4, EIF2B1, ZNF501, DRC8, MRPL57, GDPD1, SMIM29,
CHN2, SNAPC2, ZNF580, CFAP92, NCOA4, C8orf76, RPPH1, MFSD11, ENSG00000233797, RBM27-POU4F3, GEN1, H2AC12, IER5L, PALB2, SLCO4A1, VSNL1, SAR1B, WRNIP1, C12orf43, TRAF4, TOMM7, BRK1, C19orf47, ENSG00000259788, KANSL1L,
DIRAS1, IL23A, AFTPH, ENSG00000229520, C8orf88, DNAJB2, FLNC, YPEL3-DT, SCRN3, UIMC1, SDC2, UNC13B, AC073263.2, LINC01535, GGA1, NEK5, ZNF263, AAK1, CBR1, CALR, HSD17B6, ZFAND6, ANKS1B, NAA80, XPOTP1,
EFNA1, RNF146, RMND5A, ATOX1, SH3BP5L, ZEB1-AS1, DPY19L4, SYDE1, ENSG00000271707, DBP, RTN4R, FZD2, POLR2J3-UPK3BL2, UNKL-AS1, ACBD3, CMTR1, KIF22, RSBN1L, CDH6, AC005586.2, ANKRD29, BPGM, URI1, SRCAP-AS1, MIR3181,
SLC16A9, MAST1, AATF, NRDC, CHID1, LRRK2, ALG2, GLCCI1, SYNM, COQ7, ARHGEF2-AS2, SNAP47, NADK2, POC5, OST4, RTF2, NOP2, VEPH1, AKAP9, HEATR5B, TRA2B, KIAA1958, SLC17A7, USP3, SOX3,
SLC16A7, H1-2, FOSB, TXLNG, ARRB1, ENDOV, GDF6, XXYLT1, CUTA, POU6F1, EXOG, ARHGEF25, BOC, TRMT61A, SCP2, RASSF7, ENSG00000253695, SYBU, AP005329.3, PACC1, DST, NELFB, ACADSB, TTC14, STX1B,
AC005863.1, ZFYVE21, AL353771.1, COPS8-DT, MRPS16, AP001267.2, USP42, SPSB1, DYNLT2, WDR45B, ENSG00000163602, ABI2, FANCM, ENSG00000224418, DEPDC1B, ZNF564, ZNF334, SEC61B, HEMK2, ADGRA3P1, ACTB, CXCR4, CFAP46, AL353801.3, CNR1,
PLRG1, EAF1, SF3A3, GTF2E1, NXN, C11orf68, TULP4, BORCS5, SNTA1, TMEM242, GLB1L, UQCR10, TMEM38A, IFNLR1, MYRF, SBK3, TRIM26, ENSG00000276087, RPS6KC1, M6PR, HNRNPLL, CTCFL, SPEG, SETD3, AC090983.1,
LOC124901355, AL359711.2, MRPL18, CLSTN1, TUSC2, RASSF8-AS1, ZNF24, CCT7, ENSG00000230385, KIAA0319L, ING5, SUPT7L, USO1, AC008443.4, SEM1, LASP1, ENSG00000282682, TXNL4A, BIRC2, SH3PXD2A, ANKRD42, USP9X, ACD, MTRR, MCM5,
CCNJ, ZNF473, TRDMT1, TMSB4X, CDS2, ENSG00000239881, GOLGA7, PNN, FGF13, CACNG7, BRAP, CEMP1, HNRNPDL, LNCOC1, ANKRD45, GBF1, PDK1, CARD10, SMARCA1, G3BP1, VAC14, FIGNL1, LRRC9, SEC14L2, STMN1,
ATP6AP1, GPAT4, GATAD2B, ING2, NDUFC1, COPS4, RBM19, RBMX2, ENSG00000265008, TMIE, AC079834.2, VAV3, VPS13B-DT, C19orf44, RDM1P5, ASXL3, TMEM151B, KIN, CRAT, AC021016.3, WBP1, MARCHF4, USP44, MAD2L2, IL17D,
DCAF15, ANKRD36BP2, ABL2, ENSG00000282975, CBX5, WDR75, CLIP1, MLST8, C2CD5, AL772202.1, AC087289.2, AL356488.2, RABGGTB, IVD, TACC2, TLE6, MMS19, CAV2, SIRT1, HSPA12A, KCNG1, ENSG00000233203, PRKCE, DKFZP434A062, OXSR1,
HS6ST1, BBS7-DT, ENSG00000280440, NYAP1, ENSG00000266904, NCAPH, DDX23, ERAP1, ENSG00000234509, WARS2-AS1, APPL2, XKR5, DDI2, L3MBTL1, ZNF507, PARN, HIST1H3B, DPY19L3-DT, CSAD, DMWD, RASL11A, RORA-AS1, CCNF, AL139412.1, ENSG00000263884,
PSMC5, PUS7L, ENSG00000197536, RPS19BP1, BRAT1, CROCCP2, DMXL2, MRC2, LINC02846, RTP5, TMSB15B, CCDC88C-DT, MRPS34, ENSG00000178882, TMEM209, AC113189.1, ZNF252P, ZNF273, MGST1, ARMC8, LCK, DPYSL4, ATP5MC2, TMED10, ZNF818P,
FAM86DP, CACNB2, ELAC1, ZNF223, PSMD14, GNL2, PIGF, MCM3, ENSG00000272762, CHIC1, PAFAH1B1, INTS14, FKBP1A, PARP4, NOTUM, GTSE1-DT, MYMX, INTS15, PANX2, TTLL13, TTC32, RMND5B, MYL12A, ZBTB48, PCBP2,
AJUBA, VCP, NFIB, ABLIM1, CCT3, RHOQ, CLK4, CLOCK, AL020997.2, BAIAP2-DT, PHF3, MIB2, ZFYVE9, WDCP, ETNK1, LOC105372430, DDIT3, FXYD5, MAP3K11, NCALD, HAGHL, RGMB, PPP2R5D, ZRSR2, MCRIP1,
ARRDC1-AS1, TRAPPC2B, EXOC1, LINC01431, NOA1, STIL, AC073343.2, CAMK4, PRUNE2, ZNF219, CPAP, SYNRG, TMEM45A, BCL2L2, SPATA13, IGSF1, HMBS, SERPINH1, MAP7D1, DDX27, TRAPPC12, SNRPC, ATAD5, GGPS1, AC010997.5,
MCM9, CLMP, ZNF582-DT, SRRD, TAB1, PPP1R12B, LDLR, TMEM74, ENSG00000249240, TBCB, IL6R, AC006026.3, FGFRL1, CLTA, BAIAP2, RNF126, LCMT1, PLS1, GATAD1, HSP90AA1, URM1, TONSL, RAP1GAP, DUSP18, MKNK1,
MCF2L, CEP164, PLPPR3, KGD4, ENSG00000230695, ZNF316, CCDC88A, ATP11C, ADAMTS16-DT, NUF2, RRAGD, AL035701.1, DDX42, TOM1L2, ENSG00000251569, RNF19B, ALKBH2, DMTN, ESAM, COPB1, PTPN1, GSTO2, TEAD1, TLE3, CABP1-DT,
AP006287.2, LOC400622, UNC93B1, EIF3J-DT, LY75-CD302, ZNF546, C5orf22, CMC2, PSME2, NOTCH1, TMEM167B-DT, GLO1, ATP13A3, PBX3, SBF1, PON2, VDAC2, DHRS3, TSLIG3C, PYROXD1, TSTD3, C2CD4C, EIF2D, RHPN1-AS1, LRRC41,
TMEM18-DT, ENSG00000256966, PPP4R3A, WFS1, LRATD2, GFPT2, DYDC1, AL732314.6, MEF2C, PRR14, FBXW5, ZNF558, ACSF2, ZNF433-AS1, RASGEF1B, TBCC, NME9, RAB21, GPI, ILF3-DT, SLC16A8, CTNNB1, SPC25, HARS1, MOB4,
TMEM267, FAM161A, NDUFV2-AS1, ZNF253, AGO4, ENSG00000237436, CAMK2N2, TENT5C-DT, TUBB3, CEROX1, B2M, KIDINS220, UBA5, ZNF606, NR3C1, MRPS7, CSTF1, TMEM178A, GLE1, CDKN2C, TVP23C, TIMM8A, NXF1, AL392172.1, POLR1E,
SESN3, LLPH-DT, GUCY1A2, RBP1, NMRAL1, RFT1, CBX3P2, C19orf38, BACH2, EMILIN3, CCDC71L, HILPDA-AS1, DBN1, RAB11A, ONECUT2, KIFBP, PPP1CB, CREB3L2, TUBA8, FAM241B, RNF214, NUMBL, B4GAT1, ENSG00000176222, ETF1,
ENSG00000234775, VWA5B1, DCAF8, MYO15A, FAM86HP, TAB2, PROK2, PRDM12, AP004609.3, MAP4K2, WDR73, TRAIP, GGNBP2, MCIDAS, ADGRL3, GANC, EDA, RAD21, ZNF660, SMARCC2, SRR, PLEKHM2, PPP1R15B, ALDH1L2, C1orf220

Factor: FGFR1 (fibroblast growth factor receptor 1)
